ATP-dependent FeS chaperone activity
Schizosaccharomyces pombe, Gene Ontology annotations

Binding to and delivering metal ions to a target protein, driven by ATP hydrolysis.

Identifier: GO:0140663
Synonyms: ATP-dependent FeS carrier activity
Parent terms: is a metallochaperone activity; is a ATP-dependent activity
Aspect: molecular function
Evidence codes: IEA electronic annotation

Genes annotated directly (2):
- nbp35 (Fe-sulfur cluster assembly ATPase Nbp35): enables, IEA
- SPOM_SPAC806.02C (iron-sulfur assembly component): enables, IEA
